sodium ion transmembrane transport (GO:0035725)
Rattus norvegicus, miEAA, GO Annotations indirect mature

microRNAs (7):
rno-miR-1-3p, rno-miR-214-3p, rno-miR-223-3p, rno-miR-494-3p, rno-miR-181a-5p, rno-miR-133a-3p, rno-miR-7a-5p
